Organism: Homo sapiens
Source: ChEA3 tissue library, heart
Content: genes co-expressed with the factor in samples of this tissue

Co-expressed genes (300):
NEK2P4, KRTAP4-16, GABRA1, OLA1P1, SSX5, POTEB, MUC15, ESM1, AC010970.2, RP11-460N11.2, PITPNM3, TNFSF18, R3HDM2P1, HHIP, RP11-111F16.2, HNRNPA1P10, SUMO2P1, RPL12P2, RPS23P8, HNRNPA1P63, RPL17P43, RP11-447H19.3, CYCSP45, RP11-558O12.1, SNRPEP6,
GOLGA6L2, RP11-84H6.1, RP11-92K2.2, HNRNPA3P10, IL6STP1, RPL17P33, MMEL1, THAP12P3, VPS35P1, RP11-340I6.6, GS1-257G1.1, AC083862.6, ZNF355P, HNRNPA1P42, RP11-57B24.1, RP5-1053E7.3, ARB2BP, PRB1, AC026369.1, CXADRP2, APOOP5, RP4-775C13.1, CYLC2, HSPD1P10, RPL29P11,
FOSL1P1, OR4A7P, RP1-169K13.3, MTCO2P15, RP11-305B6.1, RPL17P44, RPS3AP40, RPL21P28, RPSAP45, RP11-777J24.1, RP11-512F24.1, MTCYBP3, SERBP1P1, AC104297.1, RP11-751L19.1, RP11-36C20.1, NPM1P48, AC073109.2, RPL7P44, RPL7AP6, BCAP31P1, NPM1P5, BNIP3P4, RPL9P7, BLZF2P,
SETP4, RPS26P47, MTND1P36, GAPDHP73, RPL15P20, HAUS6P3, SPATA2P1, NHP2P2, STYK1, ZNF962P, RPL5P9, HMGB1P44, PPIAP11, AC083873.4, YBX1P4, HNRNPA1P50, FLRT2, HNRNPA1P67, RPSAP55, RP11-367G18.2, AC002310.17, KCTD9P5, HNRNPA1P25, RPL21P120, AC108868.3,
LL0XNC01-39B3.1, WDR82P1, AP000281.1, ST13P19, OR4A1P, RP11-134K13.2, RPL9P32, CACYBPP2, THSD7A, CAP1P2, RPL23AP95, METTL15P3, BMX, MTND2P26, L3MBTL3, PSMC1P2, OR52B6, PDX1, RP11-38C17.1, EEF1A1P22, PRR15L, RP11-18M17.1, MTND4P23, RP11-700P18.1, DPRXP1,
RP11-548K12.1, CBX3P1, RPL5P3, AC078899.1, HNRNPA3P11, FREM3, RP11-19G24.1, RP11-90H3.1, RP11-106E7.1, RP11-307L3.2, ZNF705G, RPL26P19, CHTF8P1, RP4-814D15.2, GS1-44D20.1, CTC-448F2.3, RPL7P18, MTATP6P15, AC020983.5, OR10A2, MTCO1P24, EIF4EP2, AC007790.4, ADAM1A, RPS3AP6,
POM121L14P, MTND5P25, SETP22, CFAP126, MTCYBP32, RP11-529G21.3, RP11-170N16.2, TMEM225, MC2R, RP11-183G22.1, SSXP10, FTH1P3, SLC10A2, TNP2, SLC44A4, MTND6P2, FAM124B, L34079.2, RPS27AP1, RP11-173A8.2, RPS17P1, RPL3P10, EEF1A1P19, RP11-206F17.2, TNRC18P1,
RP1-232L22__B.1, XPOTP1, ERVFRD-3, RP11-819M15.1, NOL8P1, RP11-318A15.7, RP11-778J16.2, RP11-534L20.4, RP11-420O16.2, RP11-241J12.3, TMX2-CTNND1, OR2BH1P, CTA-85E5.6, GAPDHP59, RP11-778D9.4, RP11-701I24.1, PRB4, RP11-136F16.2, EEF1A1P8, POTEJ, RP11-3D23.1, RP11-157L3.11, MAPRE1P1, RHEBP2, EIF5P1,
SLC26A2, NR5A2, ATP1B3P1, RP4-591B8.2, PRAMEF1, RP11-754I20.3, ZBTB8OSP1, HNRNPA1P36, HSPA8P16, RP11-25H11.1, AC090945.1, C1GALT1P2, NPM1P2, EIF4BP8, GLRX3P2, PPIAP6, RPEP1, EEF1A1P13, HNRNPA1P4, RP11-451F14.1, RP13-210D15.8, HNRNPA1P21, TAS2R9, VDAC1P11, MTCO1P40,
CACNG3, RP11-488L18.1, UPF3AP1, RP11-411G7.2, HNRNPA3P12, AC015688.3, AC009506.2, RPS17P13, AC125238.2, RP11-478C1.8, SPMIP3, AC009487.6, SCOCP1, RP11-548K12.10, HMGB3P10, RP11-874G11.1, RP5-882O7.4, DNAJC8P1, RP11-140L24.4, RPL3P9, RP11-720N19.1, RPL12P42, KCNMB3P1, SEPTIN14P12, LIPF,
H4C12, RP11-114F3.2, KRT8P18, NPM1P21, FUCA1P1, YWHAZP5, RP11-775J23.2, NXPE4, RPL29P22, ENPP7, KDR, RP5-933K21.2, GSTA1, CTD-2192J16.15, EIF4A1P2, DIO3, RPS3AP4, RBMX2P1, UBD, EPHX4, NPM1P39, CRYBB3, OR56B2, FGB, PAX4,
TAS2R10, MYL6P5, EEF1A1P10, RP11-1109M24.14, RP11-132G19.3, PLA2G7, RP11-1134I14.2, RAC1P2, AK4P4, RP11-83A24.1, ZBTB8OSP2, LA16C-3G11.7, RP11-54I5.1, EEF1GP2, RP11-262M14.2, AC016894.1, EIF1AXP1, RPS3AP5, RP11-802O23.4, RP11-529F4.1, ACTG1P19, HNRNPA1P1, MOBP, KLF2P1, RPSAP76

Transcription factor: ONECUT1 (one cut homeobox 1)
